Set: PC(o-22:1(13Z)/22:2(13Z,16Z))
Species: Homo sapiens
Database: Harmonizome dataset HMDB Metabolites of Enzymes
Link: http://www.hmdb.ca/metabolites/HMDB13452
Set type: metabolite
Association: protein-metabolite associations by manual literature curation
Measurement: association by literature curation

Genes (44):
- ATP10A (ATPase phospholipid transporting 10A (putative))
- ATP10B (ATPase phospholipid transporting 10B (putative))
- ATP10D (ATPase phospholipid transporting 10D (putative))
- ATP11A (ATPase phospholipid transporting 11A)
- ATP11B (ATPase phospholipid transporting 11B (putative))
- ATP11C (ATPase phospholipid transporting 11C (ATP11C blood group))
- ATP8A1 (ATPase phospholipid transporting 8A1)
- ATP8A2 (ATPase phospholipid transporting 8A2)
- ATP8B1 (ATPase phospholipid transporting 8B1)
- ATP8B2 (ATPase phospholipid transporting 8B2)
- ATP8B3 (ATPase phospholipid transporting 8B3)
- ATP8B4 (ATPase phospholipid transporting 8B4 (putative))
- ATP9A (ATPase phospholipid transporting 9A)
- CEPT1 (choline/ethanolamine phosphotransferase 1)
- CHPT1 (choline phosphotransferase 1)
- LCAT (lecithin-cholesterol acyltransferase)
- LPCAT1 (lysophosphatidylcholine acyltransferase 1)
- LPCAT2 (lysophosphatidylcholine acyltransferase 2)
- LPCAT3 (lysophosphatidylcholine acyltransferase 3)
- LRAT (lecithin retinol acyltransferase)
- PCTP (phosphatidylcholine transfer protein)
- PLA2G10 (phospholipase A2 group X)
- PLA2G12A (phospholipase A2 group XIIA)
- PLA2G1B (phospholipase A2 group IB)
- PLA2G2A (phospholipase A2 group IIA)
- PLA2G2C (phospholipase A2 group IIC)
- PLA2G2D (phospholipase A2 group IID)
- PLA2G2E (phospholipase A2 group IIE)
- PLA2G2F (phospholipase A2 group IIF)
- PLA2G3 (phospholipase A2 group III)
- PLA2G4A (phospholipase A2 group IVA)
- PLA2G5 (phospholipase A2 group V)
- PLD1 (phospholipase D1)
- PLD2 (phospholipase D2)
- PLD3 (phospholipase D family member 3)
- PLD4 (phospholipase D family member 4)
- PLSCR1 (phospholipid scramblase 1)
- PLSCR2 (phospholipid scramblase 2)
- PLSCR3 (phospholipid scramblase 3)
- PLSCR4 (phospholipid scramblase 4)
- PLSCR5 (phospholipid scramblase family member 5)
- PLTP (phospholipid transfer protein)
- SGMS1 (sphingomyelin synthase 1)
- SGMS2 (sphingomyelin synthase 2)
